# sparse hair

Organism: Mus musculus (genes given as human orthologs)
Source: Harmonizome dataset MPO Gene-Phenotype Associations
Set type: phenotype
Association: gene-phenotype associations from phenotyping studies of knockout mice
Measurement: association by various assays depending on phenotype

Reduced density of hairs. (Human Phenotype Ontology, HP_0008070)

Genes (73):
EDAR, OTC, PPP1R13L, FREM2, SLC27A4, GRHL1, HTRA2, ZEB1, PDX1, DGAT1, SFN, SCD, B4GALT1, AIFM1, INHBA, CST6, IDUA, ELOVL3, STAT5B, NAGS, LBR, TAL1, EDA, PLD4, ASS1,
HR, SCG5, ACD, DEGS1, CLCN1, IKBKG, TMPRSS6, DSG3, ITPR3, CTC1, MTHFR, PKP3, BCAT2, CUX1, FOXE1, HOXC13, ACER1, RUNX3, ITPKB, EGFR, RORA, PRSS8, ZDHHC21, NEK1, COL17A1,
KL, TTC7A, TRPS1, CLPS, SPINK1, TWIST2, TBK1, LMNA, EDARADD, ERCC2, NDUFS4, SOX18, KSR1, KRT76, LRP6, ZDHHC13, CD109, DSG4, TP53, MCM2, C8orf44-SGK3, TMEM79, CTSV

Link: http://www.informatics.jax.org/searches/Phat.cgi?id=MP:0000416
